prolonged proestrus
Mus musculus, Mouse Genome Informatics, Mammalian Phenotype annotations of single-gene genotypes

increase in the length of the proestrous phase of the estrous cycle in female animals

Identifier: MP:0009014
Synonyms: extended proestrous; increased proestrous phase duration; prolonged proestrous; prolonged prooestrous
Parent terms: is a abnormal proestrus

Genes whose perturbation gives this phenotype (3):
- Nhlh2 (nescient helix loop helix 2): Nhlh2<tm1Irk>/Nhlh2<tm1Irk> PMID:15465527
- Prl (prolactin): Prl<tm1Hmn>/Prl<tm1Hmn> PMID:9384572
- Timp1 (tissue inhibitor of metalloproteinase 1): Timp1<tm1Pds>/Timp1<tm1Pds> PMID:10952938
